# ELO family

Organism: Homo sapiens
Source: Harmonizome dataset InterPro Predicted Protein Domain Annotations
Set type: protein domain
Association: protein-protein domain associations by sequence similarity to domain signatures
Measurement: association by computational motif search

Genes (7):
- ELOVL1 (ELOVL fatty acid elongase 1)
- ELOVL2 (ELOVL fatty acid elongase 2)
- ELOVL3 (ELOVL fatty acid elongase 3)
- ELOVL4 (ELOVL fatty acid elongase 4)
- ELOVL5 (ELOVL fatty acid elongase 5)
- ELOVL6 (ELOVL fatty acid elongase 6)
- ELOVL7 (ELOVL fatty acid elongase 7)

Link: https://www.ebi.ac.uk/interpro/entry/IPR002076
